# abnormal inhibitory postsynaptic currents

Organism: Mus musculus (genes given as human orthologs)
Source: Harmonizome dataset MPO Gene-Phenotype Associations
Set type: phenotype
Association: gene-phenotype associations from phenotyping studies of knockout mice
Measurement: association by various assays depending on phenotype

defect in the size or duration of currents detected in postsynaptic cells when an inhibitory impulse arrives at the synapse causing hyperpolarization (Mammalian Phenotype Ontology, MP_0002945)

Genes (61):
APBA1 ARHGEF9 BDNF C1QA CACNA1A CACNA1B CAMK4 CC2D1A CHRM1 CHRM3 CHRNA2 CHRNA4 CHRNA9 CNR1 CNTNAP4 CSPG5 DAGLA DCX DNM1 DOC2B EIF4EBP2 ERC2 GABBR1 GABBR2 GABRA1
GABRA4 GABRA5 GABRD GABRG2 GLRA1 GLRA2 GLRA3 GPR37 GRIK1 IL1RAPL1 KCNA1 KCNA2 LEPR LHX6 NBEA NLGN3 NOVA2 NPAS4 NRXN2 PIP5K1C PRNP PTGS2 RIMS1 SLC32A1 SLC6A1
SLC6A3 SLC6A5 SLC6A9 SV2A SYN1 SYN3 SYT1 SYT2 SYT5 TYROBP VPS54

Link: http://www.informatics.jax.org/searches/Phat.cgi?id=MP:0002945
